# phosphofructokinase activity

Organism: Pseudomonas aeruginosa PAO1
Source: Gene Ontology annotations
Aspect: molecular function
Evidence codes: IBA biological aspect of ancestor; IEA electronic annotation

Catalysis of the transfer of a phosphate group, usually from ATP, to a phosphofructose substrate molecule.

Genes annotated directly (1):
- fruK (1-phosphofructokinase): enables, IBA; IEA

Identifier: GO:0008443
Parent terms: is a phosphotransferase activity, alcohol group as acceptor; is a carbohydrate kinase activity
Child terms with annotated genes: 1-phosphofructokinase activity (1)
